Organism: Homo sapiens
Source: Enrichr library BioPlex 2017
Set type: proteins that physically interact with the named protein or belong to its complex
Resource: http://bioplex.hms.harvard.edu/

Genes (12):
P2RX2, TSPYL6, SLC15A1, CBARP, SDF4, SPACA1, CLEC2D, CHRM3, PMEL, MANSC1, ERGIC3, MME

Gene set: STARD3
